Set: PMC5596937-12885 2017 3628 MOESM1 ESM.xls-Paracancer Vs Normal up-Unnamed 22
Species: Homo sapiens
Database: Enrichr library Rummagene signatures
Study: PMC5596937
Set type: gene sets mined from supplementary tables of open-access papers
Resource: https://rummagene.com/

Labelled up (1011):
ALDOC, TIMM8A, PPT1, HLA-DRB4, SEZ6, NUDT22, SLC30A6, IDH2, MRPL54, ECSIT, NPC1L1, RNF213, NCLN, THEM6, FBXO42, PKM, AGMAT, GNB1, TACO1, SLC7A2, EIF2B2, ATP6V1B2, FECH, FCSK, MPP1,
MCOLN1, GRB10, EHMT1, SLC44A3, NFKBIB, ATP5IF1, SLC35E2B, PIAS4, NDUFS1, FAM151A, TMEM250, CTDSP2, MRPL24, TSEN15, CDS2, LGMN, GSTT1, KIAA1191, SAA2, PRB4, ADIPOR2, APBA3, SLC9B1, H4C4, SLC12A7,
VPS26C, FAM53B, CALR, ZBTB42, EFNA1, IQSEC3, VPS18, PEX16, PRPF6, GLT1D1, ANAPC5, PLA2G4C, AGTRAP, GRK5, GP9, ELAVL1, TMED1, PKIG, NFE2L1, CCT7, PRR5, SYMPK, RFTN2, BAAT, EGLN2,
TIPE1, SEL1L, GGCX, APH1A, NID2, PDCD1LG2, SLC25A44, UPB1, ARHGEF15, ALG1, A4GALT, TCTN3, AGL, GUK1, NONO, SMARCA4, SLC25A28, IL17RA, CYP17A1, TSR2, YARS1, ATP7B, ZNF524, AP3S2, TRAPPC3,
SERPINA10, ECHDC3, ANPEP, DEDD, ALG12, PKN3, CUTA, STK35, USP30, NAT9, KDM5D, MBNL1, PLOD3, XPNPEP1, FBXO27, ABHD17A, GLB1, LRRC15, KRTAP5-8, SCN1B, TSPAN4, TLN1, KCNK4, H4C9, KRTAP9-8,
ZSCAN5B, CCNL2, OSM, DIABLO, PSAP, F11R, CAMK1D, GMPR, NEK9, SLC48A1, IL22RA1, EEF1D, RPLP0P6, NAPSA, DNM2, SEC14L1, CACFD1, MPST, TFCP2, MRPL52, RETREG2, INPP5K, H4C12, UBL4A, CTSH,
ZG16B, PEX11B, PEMT, RHD, PREX1, KARS1, ITPA, PSTK, SLC25A10, ALG3, CASZ1, PGF, GIPC1, LRWD1, RRAS, UBXN6, NDUFV3, PGM2L1, ATP6V0E2, LEPROTL1, IFNAR2, ZFAND2B, PRODH2, STARD8, RNPEPL1,
HSD3B1, ZSCAN5C, HYAL1, TEN1, HLA-DRB3, ABCD4, OSBPL5, NR2E3, TOR1AIP1, HIGD2A, INSIG1, MYCL, FMO5, G0S2, ZNF579, ZNF592, EMC1, RTF1, RAB23, ERMP1, ITIH3, HLA-DRB5, FAM3A, DHRSX, CLU,
GDPGP1, TMX2, RRM2B, WDR18, NVL, TAP1, PIGO, PPP6C, KLF15, RBM4B, SFT2D2, MARCHF5, FAM20C, FBXO21, H4C8, SNAPIN, APEX1, XKR8, POM121C, POLR1B, GSDMD, ETNK2, TMEM39B, UROS, GADD45G,
RASSF5, SLC22A3, CDR2L, GIMAP5, AKAP7, SUSD3, ATP5MGL, SYNJ2BP, CYP3A5, PEPD, CLPTM1L, RNF4, TGFBRAP1, ZFYVE1, KMT2C, TPCN2, ALG1L2, MLX, VCAN, CNPPD1, SPG21, NDUFV1, GMPR2, SRPRA, NDUFB7,
MDGA1, POMGNT2, KRTAP5-2, TTC38, RAF1, PLEKHB2, PEX14, DPYSL5, MYCLP1, SNX12, TM9SF1, UBE3B, RNF14, HPS6, PIK3IP1, PREB, SEPTIN4, ANKS4B, PHB1, UBE2A, GRIN3B, SAR1A, TTC19, PDXK, KRTAP9-4,
KRTAP9-9, MYD88, NOMO2, MAT1A, ENTPD5, AP5S1, YBEY, PLEKHJ1, KRTAP9-7, SLC17A5, GPHRA, HERPUD1, DGAT2, CTSA, RHOD, PEX26, MUC1, MRPS11, DDRGK1, RPLP0, SIPA1, POM121B, SMIM29, ABHD2, PRKY,
MFHAS1, TMEM214, ITIH1, NPR1, CEPT1, PPP1R26, TMEM11, ARNT, PQBP1, ANKRD39, PCDHGA12, USP11, NSDHL, AMFR, GDI1, TIRAP, TMEM171, SLC20A2, ORAI1, CRYL1, GET4, SMAP2, SLC66A2, SHMT2, PTGFRN,
RPS26, PRPF19, LGR4, CHTF8, ZNF593, TMEM9, EIF2AK2, GPR62, DENND2B, RGS14, NR2C2, RTL8C, STAP2, IRF6, WDR1, ERAP1, KLF10, KRTAP5-10, PIGH, RNF24, SYN2, GSK3A, PCYT2, INTS9, SLC30A4,
MORC3, CLCF1, TSPAN9, SLC25A17, TIMM17B, ATG4D, STOML2, DERPC, EMC6, SVIL, GPR153, TGFBR2, CLTA, TCTA, CAMKK2, GALK1, COMTD1, DPM3, SLC19A1, DIO1, ALOX5AP, H4C5, ESAM, AIF1L, PRB2,
LRRC47, GPHRB, TIAL1, SH2B2, ACTR1A, COG4, CHST15, GSDMC, LY6H, CERT1, BMERB1, PTGR2, CA11, PRKAR2A, TGM2, UBE2J2, PRSS8, MSR1, VPS4A, CITED1, CYB561A3, EGLN1, PARP2, GDPD4, CD59,
SIK3, ST3GAL1, STIM1, RNF185, DHRS3, ACAD10, PPP1CA, PXDC1, CERS5, SDSL, DDA1, SCD, DRC9, CDH15, COX7A2L, VASH1, ACSS2, NACC2, ACP7, LPP, KCNK3, COL6A6, PRKX, USP41P, ZSCAN5DP,
MMP28, KIAA2013, SPECC1L, CDK10, IGSF8, HPS1, LRRC57, PLXDC2, KIAA0319L, POM121, TXN2, ZNF292, SLC25A19, ICAM2, ANXA6, EIF3G, SRR, ATP8B2, RAB5B, WIPI2, FBXW11, SLC39A3, LAMTOR5, EPHA1, APEX2,
PDE9A, APLP2, ASAH2, ADRA1B, HDGF, KCNB1, MUL1, TTLL1, OGFOD2, AGFG2, ACTR5, NAGA, TOR3A, DDX41, EXD2, AMT, PDE4DIP, PHPT1, H4C16, WDR88, VAPB, ABCC6, FBXO25, TAF6L, TMEM52,
TBXT, ISLR, TIMM13, WWOX, LGALS1, NOP9, ABHD8, ATG4B, STAMBP, MARCHF6, RAB34, ATP6V0A1, TTBK1, PRH1, GTF2IRD1, TCF7, AMMECR1, MMS19, ELMOD3, ASCC1, C1S, ABHD6, PIM1, MAX, OSGEP,
SUFU, RTEL1, RHCE, POLE4, NDUFB8, MNX1, RAB8A, SERINC2, DPP9, ZNF423, CHCHD1, MEPCE, ZBTB43, CCRL2, SNTA1, SAA1, UNC45A, WNT8B, PNKD, TEAD2, EPOP, ABCB7, NFKBIE, CTNNA1, CSNK1E,
ICAM1, ZDHHC4, PYGL, MSMO1, BANP, RPP25L, FAM174C, LBP, RPUSD3, SIRPA, CARM1, ACAD9, YIPF1, KBTBD12, AAAS, MECR, EFNB1, SLC13A5, ABCA2, EEFSEC, ERP29, ZFP90, PIEZO1, SLC16A1, RIPK1,
ZBTB45, HMBS, SNX1, LSR, GPAM, EEF2, ZNRF1, ATP5MG, MCF2, PIPOX, PCGF5, OLIG1, TEX35, SEC16B, UTS2R, GPD1, NRBP1, CGNL1, ETHE1, PML, AP2S1, UBIAD1, FZD8, SLC25A11, APEH,
TPRG1L, SEC23B, RPRML, GPM6B, CCDC92, CAMTA2, RAD9A, H4C14, KRTAP5-4, SIRT4, H4C1, GLG1, AMIGO1, DCTN2, MED26, CLCNKA, ZSCAN2, TMEM222, PSEN2, FOLR2, H4C13, AP2M1, CADPS, TPM4, RAB6B,
SH3GL1, PPP2R5B, NSMCE4A, SUPV3L1, AUP1, CYB561D2, PRDX3, NUDT8, PGAM2, H4C6, EMC9, RIPK4, TFIP11, MRPL45, FDPS, ABTB2, ACP6, BCAP31, HDX, PTPRN, DCAF12, PLP1, JDP2, SRCIN1, FAIM,
BIRC3, ST6GAL1, GHRHR, FLCN, NIF3L1, CBFA2T3, GATD3, H4C2, ERGIC3, WARS1, ATOH8, RNF186, CCAR2, HLA-DRB1, AAR2, SMIM12, H4C3, SLC38A8, ADAMTS5, TMUB2, GALNT18, EPHB6, DNAJB12, RNLS, SMARCD1,
SUPT4H1, NXN, HACL2, UXT, WDR5, POLDIP2, AKR1A1, JAK1, KLHDC4, C4B, HES6, ANKH, KIF1C, PLA2G12B, ERG28, PRPSAP1, CA8, BABAM1, LHPP, TPTEP2-CSNK1E, SIGMAR1, TEX264, C4B_2, DCAF5, HAS3,
TRAPPC5, STAT3, UVRAG, CIAPIN1, SGTA, CIAO3, OGFR, KLHDC3, IRF1, ZDHHC16, ZNF212, SCAND1, KICS2, RBM4, USP37, TP53INP1, MAPK11, NAPA, STARD10, PDGFRB, GCKR, DNAAF3, USP18, PRH2, AMZ1,
WIZ, TLE1, ARC, CHN1, PRXL2B, GLUL, GALK2, GARIN5A, DRD3, RIPOR1, MMP11, CLMN, CELF5, GUSB, BRWD1, LASP1, DMAC2L, THTPA, PPP6R1, MYO16, SYCE1L, MVB12B, SLC25A23, CLCNKB, EGFR,
MRC1, ERH, TMEM135, CDH23, SERPINE1, APMAP, TYK2, SESN2, GANC, PRB1, POR, PPP2R2D, STX16, OSCP1, TUBGCP2, MPDU1, FAM209A, MRPS16, ARL6IP5, CYP26A1, STX2, ORM2, ACP5, APOL1, TIE1,
KAT5, TSPAN33, SLC25A3, ANGEL2, ABCG1, UBAP1, ST6GALNAC2, DEF8, CCDC71, PDCD11, TECR, PARP16, LY9, BMPR1A, PSMD13, RTL8A, ASAH1, ORM1, CTDP1, BRF2, ASPSCR1, CELF1, SLC49A4, RTL8B, RHBDD2,
SLC35E2A, SLC25A35, PPIE, FBXL5, PIH1D1, ACOT9, COMMD9, MAPKAPK3, APOL4, DHCR7, PLCD3, AKAP8L, TRIM28, TNIP1, AARS2, VRK3, SLC12A8, MRPL43, LYRM9, SFXN4, SNX19, KDM4A, NSUN4, HUWE1, DPP3,
SWSAP1, CYP7A1, STARD4, KRTAP9-2, KRT15, CDC42BPB, CNNM3, ELOVL1, TLR5, JAG1, SPIN1, PNP, TXNDC11, UBTD1, INTS11, GMPPA, FLVCR2, LPCAT3, RPUSD2, ATP1B4, HNRNPL, FBXL16, CPT1A, NPRL3, WRAP73,
SNX21, NPRL2, PRKAG1, TXNRD2, MTG1, TPP1, RPP14, FGF1, CYFIP1, TUBG2, ADCK5, RPS26P11, ALDH9A1, PWP2, COMMD7, ING4, FZR1, RFESD, ANAPC16, UQCR11, EBP, DLST, PLEKHH3, WDR46, MAEA,
IPO5, NR1I2, MED16, HCCS, BLTP2, HYCC1, GSS, FBXO6, APOL3, RRH, ICMT, ZSCAN5A, WSB2, NUCB1, TEX261, ZNF511, P4HB, BACE2, HDAC8, CTNND1, LZTS2, COQ10A, ATPAF2, EMC10, FASN,
SPATA20, PAX3, POP7, MYO18A, CTCF, HSD3B2, HIGD2B, TMEM205, FAM209B, FKBP5, BST1, PRORP, SREBF2, SHC2, MIEF2, FGFR1, HSD17B14, NOMO3, MLLT1, ABHD14A, BHLHE40, REPS1, CEP68, SEMA6D, PI4KB,
REXO4, DBNL, DNAH9, ARHGAP8, SRD5A3, MEIS1, KRTAP9-6, IRF3, PPP5C, EOLA2, CCDC6, RNASEH2C, CCM2, SNX10, RPS6KA4, IQSEC1, C4A, UBE2G2, BRAP, LIPA, SLC16A10, PLPPR1, PXMP4, VAC14, CLEC4A,
DYM, PDXP, BAD, ANKRD9, ARL4D, DMAC2, MXRA7, LAMP1, WBP2, RAD23A, NHEJ1, CNDP2, APOL2, H4C15, TAX1BP3, PATZ1, GHITM, NOMO1, FAM174B, TKFC, SEC13, H4C11, C2, ST7L, ZNF3,
BAIAP2, PRB3, MAB21L4, PRRC2A, KRTAP9-3, HERPUD2, TNFAIP1, GLDC, PCDHA2, SMPDL3B, RANBP2, MAPK10, SEC16A, INPP1, TMEM8B, TBC1D20, GDI2, TJAP1, NXNL1, AKT2, FOLR3, NCSTN, NAA30, ANKS6, PCTP,
PRDM2, MCTS1, PITPNM2, ELOVL6, CNRIP1, AGPAT4, ANKRD55, HIVEP2, SAMD8, FASTKD4, AP1M1, PHF23, CAPRIN2, GBA1, UQCRC1, ERF, KRTAP5-7, CTSB, ITFG2, SPATA6, PTPN12, ACOT4, SLC5A12, TRIB2, MOCOS,
EOLA1, FBXO7, HAX1, MAMLD1, STARD7, SLC16A3, SPNS1, ST3GAL3, CKB, FDFT1, COQ8A
